# increased autoantibody level

Organism: Mus musculus
Source: Mouse Genome Informatics, Mammalian Phenotype annotations of single-gene genotypes

elevated level of antibodies to self-antigens present in the sera; often indicative of autoimmune disease

Genes whose perturbation gives this phenotype (51):
- Aire (autoimmune regulator): Aire<tm1Pltn>/Aire<tm1Pltn> PMID:11854172; Aire<tm1.1Doi>/Aire<tm1.1Doi> PMID:17360567; Aire<tm1Mmat>/Aire<tm1Mmat> PMID:15699112; 3 more
- Apcs (amyloid P component, serum): Apcs<tm1Mpe>/Apcs<tm1Mpe> PMID:15147569; Apcs<tm1Mpe>/Apcs<+> PMID:15147569; Apcs<tm1Smae>/Apcs<tm1Smae> PMID:11485329
- Apoe (apolipoprotein E): Apoe<tm1Unc>/Apoe<tm1Unc> PMID:18325838
- asa (anti-sarcolemmal autoantibodies): asa/asa PMID:1657464
- Ash1l (ASH1 like histone lysine methyltransferase): Ash1l<Tn(pb-Act-RFP)1.AF0-180T25Zhu>/Ash1l<Tn(pb-Act-RFP)1.AF0-180T25Zhu> PMID:24012418
- Bcl2l11 (BCL2 like 11): Bcl2l11<tm1.1Ast>/Bcl2l11<tm1.1Ast> PMID:18275831
- C1qtnf6 (C1q and tumor necrosis factor related protein 6): C1qtnf6<tm1Yiw>/C1qtnf6<tm1Yiw> PMID:26404464
- C9orf72 (C9orf72, member of C9orf72-SMCR8 complex): C9orf72<tm1.1Eggn>/C9orf72<tm1.1Eggn> PMID:27412785; C9orf72<tm1.1Eggn>/C9orf72<+> PMID:27412785
- Cd86 (CD86 antigen): Cd86<tm1Shr>/Cd86<tm1Shr> PMID:19050296
- Cdkn1a (cyclin dependent kinase inhibitor 1A): Cdkn1a<tm1Led>/Cdkn1a<tm1Led> PMID:11970874
- Clec4a2 (C-type lectin domain family 4, member a2): Clec4a2<tm1Yiw>/Clec4a2<tm1Yiw> PMID:18204462
- Col17a1 (collagen, type XVII, alpha 1): Col17a1<tm1Tiin>/Col17a1<tm1Tiin> PMID:25310407
- Cybb (cytochrome b-245, beta polypeptide): Cybb<tm1Din>/Cybb<tm1Din> PMID:27096368
- Cyp19a1 (cytochrome P450, family 19, subfamily a, polypeptide 1): Cyp19a1<tm1Esi>/Cyp19a1<tm1Esi> PMID:15314222; Cyp19a1<tm1Sih>/Cyp19a1<tm1Sih> PMID:25447050
- Dnase1 (deoxyribonuclease I): Dnase1<tm2092.1Arte>/Dnase1<tm2092.1Arte> PMID:30758851
- Fas (Fas cell surface death receptor): Fas<lpr-cg>/Fas<lpr-cg> PMID:2302830; Fas<tm1Osa>/Fas<tm1Osa> PMID:8700897; Fas<lpr>/Fas<lpr>; 5 more
- Fasl (Fas ligand): Fasl<gld>/Fasl<gld> PMID:6693832; Fasl<gld>/Fasl<gld> PMID:15096538
- Fbn1 (fibrillin 1): Fbn1<Tsk>/Fbn1<+> PMID:7523551; Fbn1<tm2.1Hcd>/Fbn1<+> PMID:24107997; Fbn1<tm3.1Hcd>/Fbn1<+> PMID:24107997
- Foxp3 (forkhead box P3): Foxp3<tm2Flv>/Y PMID:17220876; Foxp3<tm1(cre)Saka>/Y PMID:18845758
- Gadd45a (growth arrest and DNA-damage-inducible 45 alpha): Gadd45a<tm1Ajf>/Gadd45a<tm1Ajf> PMID:11970874
- Gcc2 (GRIP and coiled-coil domain containing 2): Gcc2<em1Cya>/Gcc2<em1Cya> PMID:36379959
- H2 (histocompatibility-2, MHC): H2<d>/H2<d> PMID:16423048; H2<b>/H2<d> PMID:16423048
- Id3 (inhibitor of DNA binding 3): Id3<tm1Zhu>/Id3<tm1Zhu> PMID:15485632
- Igh (immunoglobulin heavy chain complex): Igh<tm1(Ighppc1-5)Cche>/Igh<+> PMID:16888003
- Ighg1 (immunoglobulin heavy constant gamma 1 (G1m marker)): Ighg1<em1Wliu>/Ighg1<em1Wliu> PMID:30287618
- Ighm (immunoglobulin heavy constant mu): Ighm<tm1Msn>/Ighm<tm1Msn> PMID:10748243
- Ikzf3 (IKAROS family zinc finger 3): Ikzf3<tm1Kge>/Ikzf3<tm1Kge> PMID:12574333
- Il6st (interleukin 6 signal transducer): Il6st<tm1Thir>/Il6st<tm1Thir> PMID:12370259
- Lat (linker for activation of T cells): Lat<tm1.1Lov>/Lat<tm1.1Lov> PMID:12065840
- Lat2 (linker for activation of T cells family, member 2): Lat2<tm1Wz>/Lat2<tm1Wz> PMID:17081783
- Lbr (lamin B receptor): Lbr<ic-J>/Lbr<+> PMID:27483354
- Lyn (Lyn proto-oncogene, Src family tyrosine kinase): Lyn<tm1Sor>/Lyn<tm1Sor> PMID:23940344
- Mta2 (metastasis-associated gene family, member 2): Mta2<tm1.1Yzha>/Mta2<tm1.1Yzha> PMID:18353770
- Pdcd1 (programmed cell death 1): Pdcd1<tm1Hon>/Pdcd1<tm1Hon> PMID:11209085
- Pstpip2 (proline-serine-threonine phosphatase-interacting protein 2): Pstpip2<Lupo>/Pstpip2<Lupo> PMID:16397132
- Ptpn6 (protein tyrosine phosphatase, non-receptor type 6): Ptpn6<me>/Ptpn6<me> PMID:2884254
- Rasgrp1 (RAS guanyl releasing protein 1): Rasgrp1<tm1.1Wz>/Rasgrp1<tm1.1Wz> PMID:22719950
- Rubcn (RUN domain and cysteine-rich domain containing, Beclin 1-interacting protein): Rubcn<em1Dgre>/Rubcn<em1Dgre> PMID:27096368
- Sirt1 (sirtuin 1): Sirt1<tm1Mcby>/Sirt1<tm1Mcby> PMID:28273169
- Swap70 (SWA-70 protein): Swap70<tm1Jess>/Swap70<tm1Jess> PMID:11500831
- Tcra (T cell receptor alpha chain): Tcra<tm1Mjo>/Tcra<tm1Mjo> PMID:8208291
- Tlr7 (toll-like receptor 7): Tlr7<em2Anu>/Tlr7<+> PMID:35477763; Tlr7<em2Anu>/Y PMID:35477763
- Tpp2 (tripeptidyl peptidase II): Tpp2<tm1.1Gnie>/Tpp2<tm1.1Gnie> PMID:25414442
- Traf3ip2 (TRAF3 interacting protein 2): Traf3ip2<tm1.1Lix>/Traf3ip2<tm1.1Lix> PMID:15485634; Traf3ip2<tm1.1Lix>/Traf3ip2<tm1.1Lix> PMID:18624351; Traf3ip2<tm1.1Lix>/Traf3ip2<tm1.1Lix> PMID:22585710
- Trex1 (three prime repair exonuclease 1): Trex1<tm1Tld>/Trex1<tm1Tld> PMID:23972988; Trex1<tm1Tld>/Trex1<tm1Tld> PMID:27496731
- Trim21 (tripartite motif-containing 21): Trim21<tm1Mwah>/Trim21<tm1Mwah> PMID:19635858
- Tyrobp (TYRO protein tyrosine kinase binding protein): Tyrobp<tm1Ttk>/Tyrobp<tm1Ttk> PMID:21727189
- Unc93b1 (unc-93 homolog B1, TLR signaling regulator): Unc93b1<tm1.1Kmiy>/Unc93b1<tm1.1Kmiy> PMID:21683627
- Was (Wiskott-Aldrich syndrome): Was<tm1Sbs>/Was<tm1Sbs> PMID:22302739; Was<tm1Sbs>/Y PMID:22302739
- Wipf1 (WAS/WASL interacting protein family, member 1): Wipf1<tm1Geha>/Wipf1<tm1Geha> PMID:17086554
- Zap70 (zeta-chain (TCR) associated protein kinase): Zap70<m1Saka>/Zap70<m1Saka> PMID:14647385

Further genes annotated to more specific terms (82):
Adgrd1 anan anaya andra Anta Atxn3 Bhlhe40 Blnk Btn2a2 C1qa C4b Cd1d1 Cd22 Cd276 Cd72 Cd79a Cog6 Cr2 Cxcr2 Dcbld2 Dclk1 Def6 Dffb Dtx1 E2f2
Esr1 Fcgr2b Fcmr Fcrlb Fen1 Fgl1 Gpr132 Gpx7 Grk6 H2-Ab1 Havcr1 Ifih1 Igh-J Il10ra Il12rb2 Il2rb Ins2 Irak3 Jak1 Lig4 Mfge8 Mims2 Mir146 Mir210 Ncf2
Nfe2l2 Nfkbia Nlrp3 Pgap3 Pik3c2a Pkn1 Plcl2 Pld4 Polb Prkcd Ptpn22 Ptprc Rassf5 Rc3h1 Rnf128 Ro60 Scara5 Scarf1 Spink14 Syk Syt7 Tank Tbc1d10c Thbs1 Timd4
Tlr8 Tnfrsf13b Tnip1 Trem1 Tusc2 Xkrx Zc3h12a

Identifier: MP:0003725
Parent terms: is a autoimmune response
Child terms with annotated genes: increased anti-insulin autoantibody level (5); increased anti-nuclear antigen antibody level (114); increased anti-erythrocyte antigen antibody level (3)
